medulla intrinsic neuron Mi2
Drosophila melanogaster, Alliance of Genome Resources curated wild-type expression

Medulla intrinsic neuron with both fine and bleb-type arborizations in medulla layers M1, M2 and M3, but with only fine arborizations in medulla layers M4, M5, M8 and M9. It is a cholinergic neuron (Varija Raghu et al., 2011).

Identifier: FBbt:00003777
Synonyms: medullary intrinsic neuron Mi2; Mi2
Parent terms: is a medulla intrinsic columnar neuron; is a adult cholinergic neuron

Genes expressed here (1):
- ChAT (Choline acetyltransferase): (adult stage, in situ reporter) PMID:21120933
